Organism: Caenorhabditis elegans
Source: Gene Ontology annotations
Aspect: cellular component
Evidence codes: IBA biological aspect of ancestor

Genes annotated directly (1):
- vps-39 (CNH domain-containing protein;Vacuolar protein sorting-associated protein 39 homolog): part of, IBA

GO term: lysosomal HOPS complex
Any HOPS complex that is part of a lysosomal membrane.
Identifier: GO:1902501
Synonyms: lysosomal membrane HOPS complex
Parent terms: is a vacuolar HOPS complex; part of lysosomal membrane
